# DNA-dependent protein kinase-DNA ligase 4 complex

Organism: Rattus norvegicus
Source: Gene Ontology annotations
Aspect: cellular component
Evidence codes: IBA biological aspect of ancestor; IEA electronic annotation; ISO sequence orthology; ISS sequence or structural similarity; TAS traceable author statement

A large protein complex which is involved in the repair of DNA double-strand breaks and, in mammals, V(D)J recombination events. It consists of the DNA-dependent protein kinase catalytic subunit (DNA-PKcs), the DNA end-binding heterodimer Ku, the nuclear phosphoprotein XRCC4 or a homolog thereof, and DNA ligase IV.

Genes annotated directly (6):
- Xrcc5 (X-ray repair cross complementing 5): part of, TAS PMID:11966321; ISO
- Xrcc4 (X-ray repair cross complementing 4): part of, IBA; IEA; ISO
- Nhej1 (nonhomologous end-joining factor 1): part of, ISS; ISO
- Lig4 (DNA ligase 4): part of, IBA; IEA; ISO
- Xrcc6 (X-ray repair cross complementing 6): part of, IEA; ISO
- Prkdc (protein kinase, DNA-activated, catalytic subunit): part of, ISO

Identifier: GO:0005958
Parent terms: is a nonhomologous end joining complex; is a nuclear protein-containing complex
